microRNA set: GO0009303 rrna transcription
Species: Rattus norvegicus
Database: miEAA, miRWalk GO mature

microRNAs (5):
rno-miR-30c-5p rno-miR-30d-5p rno-miR-30a-5p rno-miR-30b-5p rno-miR-30e-5p
